Organism: Xenopus tropicalis
Source: Gene Ontology annotations
Aspect: cellular component
Evidence codes: IEA electronic annotation

Genes annotated directly: located in, IEA (7):
antxrl, gap43, arf6.2, antxr1, vasp, palm, arf6

GO term: filopodium membrane
The portion of the plasma membrane surrounding a filopodium.
Identifier: GO:0031527
Parent terms: is a cell projection membrane; part of filopodium
